Organism: Caenorhabditis elegans
Source: Alliance of Genome Resources disease annotations
Evidence codes: IEA electronic annotation

Associated genes (4):
- ben-1 (Tubulin beta chain): implicated via orthology, IEA based on Tubb4a (Rno)
- ceh-22 (Homeobox domain-containing protein;Homeobox protein ceh-22): marker via orthology, IEA based on Nkx2-2 (Rno)
- tbb-1 (Tubulin beta chain): implicated via orthology, IEA based on Tubb4a (Rno)
- tbb-4 (Tubulin beta-4 chain): implicated via orthology, IEA based on Tubb4a (Rno)

Further genes annotated to more specific terms (127):
ace-1, ace-2, ace-3, ace-4, adt-1, anmt-1, anmt-2, C29E4.10, C32B5.7, C48E7.6, cav-1, cav-2, ced-9, cest-2.3, chil-11, chil-13, chil-15, chil-17, chil-18, chil-2, chil-23, chil-24, chil-8, cht-1, clr-1,
cpi-1, cpi-2, cpr-1, cpr-2, cpr-3, cpr-4, cpr-5, cpr-6, cpr-8, cpr-9, cri-2, D1069.3, daf-12, drag-1, ears-1, F32H5.1, F33D4.4, F35A5.1, F42A6.6, F56A4.3, F56A4.4, gas-1, gop-1, gst-1, gst-10,
gst-23, gst-25, gst-41, haf-7, haf-8, hda-1, hda-3, hsp-1, hsp-60, hsp-90, K02F3.2, K03B8.6, K08B4.7, klc-1, klc-2, lgc-36, lgc-37, lin-12, lrch-1, mecr-1, mecr-2, mgl-3, nduf-2.2, nhr-48, nmgp-1,
nonu-1, paf-1, paf-2, pbs-1, pdr-1, pgrn-1, phac-1, polg-1, pst-1, ptpn-22, pycr-1, rars-1, rho-1, rpac-40, rpc-1, rpc-11, rpc-2, rpoa-1, scav-1, scav-2, scav-3, scav-4, scav-5, scav-6, smf-1,
smf-2, smf-3, sox-2, spp-10, spp-8, srp-2, srp-6, srp-7, srp-8, sul-2, tra-1, ttm-5, ufm-1, unc-104, unc-116, unc-2, vps-11, W02F12.4, W07B8.4, wrt-1, wrt-4, wrt-6, wrt-7, wrt-8, Y45G12C.3,
zmp-3, zmp-5

Disease: demyelinating disease
A central nervous system disease that is characterized by damage to the myelin sheath present around nerve axons.
Identifier: DOID:3213
Synonyms: Clinically Isolated CNS Demyelinating Syndrome; demyelinating diseases; Demyelinating Disorder; Demyelinating Disorders; Demyelination; Demyelinations
Parent terms: is a neurodegenerative disease
Child terms with annotated genes: polyradiculoneuropathy (14); Demyelinating Autoimmune Diseases, CNS (103); Hereditary Central Nervous System Demyelinating Diseases (29)
